# detection of phosphate ion

Organism: Pseudomonas aeruginosa PAO1
Source: Gene Ontology annotations
Aspect: biological process
Evidence codes: IMP mutant phenotype

The series of events in which a phosphate ion stimulus is received by a cell and converted into a molecular signal.

Genes annotated directly (2):
- PA2561 (methyl-accepting chemotaxis protein CtpH): involved in, IMP PMID:10852870
- PA4844 (chemotaxis transducer): involved in, IMP PMID:10852870

Identifier: GO:0010247
Synonyms: phosphate ion detection
Parent terms: is a detection of chemical stimulus
